GO term: chloride transport
Species: Caenorhabditis elegans
Database: Gene Ontology annotations
Description: The directed movement of chloride into, out of or within a cell, or between cells, by means of some agent such as a transporter or pore.
Identifier: GO:0006821
Parent terms: is a monoatomic anion transport; is a inorganic anion transport
Child terms with annotated genes: chloride transmembrane transport (94)
Aspect: biological process
Evidence codes: IBA biological aspect of ancestor; IDA direct assay; IEA electronic annotation

Genes annotated directly (3):
- kcc-2 (K+/Cl-Cotransporter): involved in, IDA PMID:19675228; IBA
- lgc-55 (Ligand-Gated ion Channel): involved in, IDA PMID:24672014
- mod-1 (Serotonin-gated chloride channel mod-1): involved in, IDA PMID:11100728

Genes annotated directly: involved in, IEA; IBA (4):
clh-1, clh-2, clh-3, clh-4

Genes annotated directly: involved in, IBA (6):
- B0303.11 (Solute carrier family 12 protein B0303.11)
- exc-4 (Chloride intracellular channel exc-4)
- exl-1 (Chloride intracellular channel exl-1)
- kcc-1 (K+/Cl-Cotransporter;Solute carrier family 12 member 6)
- kcc-3 (Amino acid permease;Potassium/chloride cotransporter 3)
- nkcc-1 (Solute carrier family 12 member 1;Solute carrier family 12 member 9)

Further genes annotated to more specific terms (81):
- best-9 (Bestrophin homolog 9)
- best-5 (Bestrophin homolog 5)
- lgc-53 (Neur_chan_memb domain-containing protein)
- lgc-47 (Ligand-gated ion channel 50)
- lgc-23 (Acetylcholine receptor-like protein cup-4)
- lgc-51 (Ligand-Gated ion Channel)
- best-22 (Bestrophin homolog;Bestrophin homolog 22)
- best-17 (Bestrophin homolog 17)
- lgc-42 (Ligand-Gated ion Channel)
- sulp-6 (STAS domain-containing protein)
- glc-1 (Glutamate-gated chloride channel alpha)
- best-3 (Bestrophin homolog)
- lgc-54 (Ligand-Gated ion Channel)
- lgc-33 (Neurotransmitter-gated ion-channel ligand-binding domain-containing protein)
- best-6 (Bestrophin-6)
- sulp-8 (STAS domain-containing protein)
- lgc-37 (Ligand-Gated ion Channel)
- lgc-32 (Neurotransmitter-gated ion-channel ligand-binding domain-containing protein)
- lgc-38 (Gamma-aminobutyric acid receptor subunit beta)
- lgc-24 (Acetylcholine receptor-like protein cup-4)
- lgc-35 (Gamma-aminobutyric acid receptor subunit beta)
- best-15 (Bestrophin homolog 15)
- dat-1 (Sodium-dependent dopamine transporter)
- lgc-50 (Ligand-gated ion channel 50)
- glc-4 (Glutamate-gated ChLoride channel)
- lgc-56 (Ligand-Gated ion Channel;Ligand-gated ion channel 50)
- T04B8.5 (Solute carrier family 12 member 9)
- lgc-45 (Ligand-Gated ion Channel)
- gab-1 (Gamma-aminobutyric acid receptor subunit beta)
- F10E7.9 (Amino acid permease/ SLC12A domain-containing protein)
- lgc-52 (Ligand-gated ion channel 50)
- best-14 (Bestrophin homolog 14)
- abts-1 (Anion exchange protein)
- sulp-2 (STAS domain-containing protein)
- lgc-39 (Ligand-Gated ion Channel)
- acc-3 (Acetylcholine-gated chloride channel subunit acc-3)
- lgc-58 (Ligand-Gated ion Channel)
- best-16 (Bestrophin homolog)
- best-18 (Bestrophin homolog;Bestrophin homolog 18)
- best-21 (Bestrophin homolog)
- lgc-36 (Ligand-Gated ion Channel)
- C09B9.85 (Bestrophin homolog)
- sulp-3 (Sulfate permease family protein 3)
- best-20 (Bestrophin homolog)
- acc-1 (Acetylcholine-gated chloride channel subunit acc-1;Ligand-gated ion channel 50)
- sulp-5 (STAS domain-containing protein)
- best-13 (Bestrophin homolog 13)
- glc-2 (Glutamate-gated chloride channel subunit beta)
- lgc-28 (Acetylcholine receptor-like protein cup-4)
- best-1 (Bestrophin homolog 1)
- best-4 (Bestrophin homolog)
- ttyh-1 (Protein tweety homolog 1)
- best-19 (Bestrophin homolog)
- lgc-43 (Neurotransmitter-gated ion-channel ligand-binding domain-containing protein)
- avr-15 (Ig-like domain-containing protein;Neurotransmitter-gated ion-channel transmembrane domain-containing protein)
- best-12 (Bestrophin homolog 12)
- lgc-46 (putative ligand-gated ion channel 46)
- lgc-41 (Ligand-Gated ion Channel)
- best-24 (Bestrophin homolog 24)
- exp-1 (Gamma-aminobutyric acid receptor exp-1)
- lgc-44 (Neur_chan_LBD domain-containing protein)
- best-11 (Bestrophin homolog)
- lgc-49 (Ligand-Gated ion Channel)
- lgc-34 (Neurotransmitter-gated ion-channel ligand-binding domain-containing protein)
- avr-14 (Ig-like domain-containing protein;Neurotransmitter-gated ion-channel ligand-binding domain-containing protein)
- acc-2 (Acetylcholine-gated chloride channel subunit acc-2)
- best-8 (Bestrophin homolog)
- best-25 (Bestrophin homolog 25)
- lgc-40 (Ligand-Gated ion Channel)
- sulp-7 (SLC26A/SulP transporter domain-containing protein;STAS domain-containing protein)
- best-26 (Bestrophin homolog 26)
- sulp-1 (STAS domain-containing protein)
- best-23 (Bestrophin homolog)
- acc-4 (Acetylcholine-gated ion channel acc-4;Ligand-Gated ion Channel)
- lgc-48 (Ligand-gated ion channel 50)
- best-7 (Bestrophin homolog)
- lgc-57 (Glycine receptor subunit beta-type 4)
- best-10 (Bestrophin homolog)
- ooc-3 (Chloride channel CLIC-like protein 1)
- sulp-4 (STAS domain-containing protein)
- best-2 (Bestrophin homolog 2)
